Organism: Gallus gallus
Source: Gene Ontology annotations
Aspect: biological process
Evidence codes: ISO sequence orthology

Genes annotated directly (1):
- FZD4 (frizzled class receptor 4): involved in, ISO PMID:11044615

GO term: positive regulation of JUN kinase activity
Any process that activates or increases the frequency, rate or extent of JUN kinase activity.
Identifier: GO:0043507
Synonyms: positive regulation of JUNK activity; up regulation of JNK activity; up-regulation of JNK activity; upregulation of JNK activity
Parent terms: is a positive regulation of MAP kinase activity; is a regulation of JUN kinase activity
